# URIDINE DIPHOSPHATE GLUCOSE

Organism: Homo sapiens
Source: Probes & Drugs

Targets (5):
- P2RY14 (purinergic receptor P2Y14): agonist; biochemical pActivity 7.1; cellular pActivity 6.46
- UGDH (UDP-glucose 6-dehydrogenase): substrate; covalent
- P2RY6 (pyrimidinergic receptor P2Y6): cellular pActivity 5.8
- GPR17 (G protein-coupled receptor 17): agonist; biochemical pActivity 7.72
- P2RY2 (purinergic receptor P2Y2): cellular pActivity 5.0
